estrogen 2-hydroxylase activity
Rattus norvegicus, Gene Ontology annotations

Catalysis of the reaction: estrogen + reduced [NADPH--hemoprotein reductase] + O2 = 2-hydroxyestrogen + H+ + H2O + oxidized [NADPH--hemoprotein reductase].

Identifier: GO:0101021
Synonyms: oestrogen 2-hydroxylase activity
Parent terms: is a steroid hydroxylase activity; is a oxidoreductase activity, acting on paired donors, with incorporation or reduction of molecular oxygen, reduced flavin or flavoprotein as one donor, and incorporation of one atom of oxygen
Aspect: molecular function
Evidence codes: EXP inferred from experiment; IEA electronic annotation; ISO sequence orthology; ISS sequence or structural similarity

Genes annotated directly (3):
- Cyp1a1 (cytochrome P450, family 1, subfamily a, polypeptide 1): enables, ISS; IEA; ISO
- Cyp1b1 (cytochrome P450, family 1, subfamily b, polypeptide 1): enables, EXP PMID:23821647; ISS; IEA; ISO
- Cyp1a2 (cytochrome P450, family 1, subfamily a, polypeptide 2): enables, ISS; IEA; ISO

Genes annotated directly: enables, ISO (4):
- Cyp19a1 (cytochrome P450, family 19, subfamily a, polypeptide 1)
- Cyp2b3 (cytochrome P450, family 2, subfamily b, polypeptide 3)
- Cyp3a2 (cytochrome P450, family 3, subfamily a, polypeptide 2)
- Cyp3a9 (cytochrome P450, family 3, subfamily a, polypeptide 9)
